# retinoic acid catabolic process

Organism: Danio rerio
Source: ZFIN single-gene phenotypes, by affected structure or process
Aspect: biological process

The chemical reactions and pathways resulting in the breakdown of retinoic acid, one of the three components that makes up vitamin A.

Genes whose perturbation gives this phenotype (2):
- zic1 (zic family member 1 (odd-paired homolog, Drosophila)): (decreased rate) ld1Tg + MO4-zic1 ZDB-PUB-090622-3
- cyp26b1 (cytochrome P450 family 26 subfamily B member 1): (disrupted) cyp26b1<ti230g/ti230g> ZDB-PUB-081022-35

Identifier: GO:0034653
Synonyms: retinoic acid breakdown; retinoic acid catabolism; retinoic acid degradation; vitamin A1 acid catabolic process
Parent terms: is a diterpenoid catabolic process; is a fat-soluble vitamin catabolic process; is a retinoic acid metabolic process; is a monocarboxylic acid catabolic process
